FAM110A (Homo sapiens): relations recorded in curated interaction databases

FAM110A interacts with ABL1 (IntAct) [PMID 17474147]; AFDN (IntAct/BioGRID) [PMID 27173435]; AGAP1 (IntAct/BioGRID) [PMID 27173435]; AGR2 (IntAct/BioGRID) [PMID 32296183]; ANKRD34A (IntAct/BioGRID) [PMID 27173435]; BICD2 (IntAct/BioGRID) [PMID 32296183]; CBY1 (IntAct/BioGRID) [PMID 27173435]; CCNDBP1 (IntAct/BioGRID) [PMID 25416956]; CDC25B (IntAct/BioGRID) [PMID 27173435]; CDH1 (BioGRID) [PMID 25468996]; CDK16 (IntAct/BioGRID) [PMID 27173435]; CDR2 (IntAct/BioGRID) [PMID 25416956]; COG4 (IntAct/BioGRID) [PMID 32296183]; COG6 (IntAct/BioGRID) [PMID 32296183]; CSNK1D (IntAct/BioGRID) [PMID 32707033]; CSNK1E (IntAct/BioGRID) [PMID 21900206, 21988832, 32707033]; CTDSP1 (IntAct/BioGRID) [PMID 32296183]; CTNNA3 (IntAct/BioGRID) [PMID 32296183]; DCLK1 (IntAct/BioGRID) [PMID 27173435]; DENND1A (IntAct/BioGRID) [PMID 27173435]; DENND4C (IntAct/BioGRID) [PMID 27173435]; DEPDC1B (IntAct/BioGRID) [PMID 27173435]; DYNC1I1 (IntAct/BioGRID) [PMID 21900206]; EFEMP1 (IntAct/BioGRID) [PMID 32296183]; EFEMP2 (IntAct/BioGRID) [PMID 32296183].
FAM110A interacts with EIF4E2 (IntAct/BioGRID) [PMID 27173435]; ESR1 (IntAct/BioGRID) [PMID 31527615]; FAM110B (IntAct/BioGRID) [PMID 27173435]; FAM53C (IntAct/BioGRID) [PMID 27173435]; FHL3 (IntAct/BioGRID) [PMID 32296183]; FSD2 (IntAct/BioGRID) [PMID 32296183]; FYN (IntAct) [PMID 17474147]; GAB2 (IntAct/BioGRID) [PMID 27173435]; GIGYF1 (IntAct/BioGRID) [PMID 27173435]; GOLGA2 (IntAct/BioGRID) [PMID 25416956, 32296183]; GOLGA6L9 (IntAct/BioGRID) [PMID 32296183]; GRB2 (IntAct) [PMID 17474147]; HDAC4 (IntAct/BioGRID) [PMID 27173435]; HOOK2 (IntAct/BioGRID) [PMID 32296183]; HSF2BP (IntAct/BioGRID) [PMID 32296183]; KCTD3 (IntAct/BioGRID) [PMID 27173435]; KIF13B (IntAct/BioGRID) [PMID 27173435]; KRT15 (IntAct/BioGRID) [PMID 25416956, 32296183]; KRT27 (IntAct/BioGRID) [PMID 32296183]; KRT31 (IntAct/BioGRID) [PMID 25416956, 32296183]; KRT34 (IntAct/BioGRID) [PMID 32296183]; KRT37 (IntAct/BioGRID) [PMID 32296183]; KRT38 (IntAct/BioGRID) [PMID 32296183]; KRT39 (IntAct/BioGRID) [PMID 32296183]; KRTAP10-8 (IntAct/BioGRID) [PMID 32296183].
FAM110A interacts with KSR1 (IntAct/BioGRID) [PMID 27173435]; LDOC1 (IntAct/BioGRID) [PMID 32296183]; LIMA1 (IntAct/BioGRID) [PMID 27173435]; LIX1 (IntAct/BioGRID) [PMID 32296183]; LRFN1 (IntAct/BioGRID) [PMID 27173435]; MAGI1 (IntAct/BioGRID) [PMID 27173435]; MAP3K21 (IntAct/BioGRID) [PMID 27173435]; MAPKAP1 (IntAct/BioGRID) [PMID 27173435]; MAST3 (IntAct/BioGRID) [PMID 27173435]; MEIS3 (IntAct/BioGRID) [PMID 32296183]; MELK (IntAct/BioGRID) [PMID 27173435]; MIF4GD (IntAct/BioGRID) [PMID 32296183]; MKRN3 (IntAct/BioGRID) [PMID 25416956, 32296183]; MTUS2 (IntAct/BioGRID) [PMID 21516116, 30886144, 32296183]; MYOG (IntAct/BioGRID) [PMID 32296183]; NADK (IntAct/BioGRID) [PMID 27173435]; NCK1 (IntAct) [PMID 17474147]; PFDN5 (IntAct/BioGRID) [PMID 32296183]; PHLDB2 (IntAct/BioGRID) [PMID 27173435]; PNMA1 (IntAct/BioGRID) [PMID 25416956]; PPM1H (IntAct/BioGRID) [PMID 27173435]; PYGM (IntAct/BioGRID) [PMID 23414517]; RAB3IP (IntAct/BioGRID) [PMID 27173435]; RASSF10 (IntAct/BioGRID) [PMID 32296183]; RASSF3 (IntAct/BioGRID) [PMID 32296183].
FAM110A interacts with RCN1 (IntAct/BioGRID) [PMID 32296183]; RINT1 (IntAct/BioGRID) [PMID 25416956, 32296183]; ROPN1 (IntAct/BioGRID) [PMID 32296183]; RTKN (IntAct/BioGRID) [PMID 27173435]; SH3BP4 (IntAct/BioGRID) [PMID 27173435]; SH3PXD2A (IntAct/BioGRID) [PMID 27173435]; SIPA1L1 (IntAct/BioGRID) [PMID 27173435]; SRGAP2 (IntAct/BioGRID) [PMID 27173435]; SRSF12 (IntAct/BioGRID) [PMID 27173435]; STX11 (IntAct/BioGRID) [PMID 25416956]; SYDE1 (IntAct/BioGRID) [PMID 27173435]; TBC1D25 (IntAct/BioGRID) [PMID 27173435]; TCF4 (IntAct/BioGRID) [PMID 32296183]; TESK2 (IntAct/BioGRID) [PMID 27173435]; TIAM1 (IntAct/BioGRID) [PMID 27173435]; TOP3B (BioGRID) [PMID 35748872]; TRIM23 (IntAct/BioGRID) [PMID 25416956, 32296183]; TRIM27 (IntAct/BioGRID) [PMID 25416956]; TRIM54 (IntAct/BioGRID) [PMID 25416956, 32296183]; TRIM69 (IntAct/BioGRID) [PMID 25416956, 32296183]; TSC1 (IntAct/BioGRID) [PMID 32296183]; TSG101 (IntAct/BioGRID) [PMID 32296183]; USHBP1 (IntAct/BioGRID) [PMID 25416956, 32296183]; USP21 (IntAct/BioGRID) [PMID 27173435]; VPS52 (IntAct/BioGRID) [PMID 32296183].
FAM110A interacts with YWHAE (BioGRID) [PMID 35271311]; ZBTB21 (IntAct/BioGRID) [PMID 27173435]; ZNF638 (IntAct/BioGRID) [PMID 27173435]; ZSCAN4 (IntAct/BioGRID) [PMID 32296183].